Organism: Homo sapiens
Source: Harmonizome dataset GWASdb SNP-Phenotype Associations
Set type: phenotype
Association: gene-phenotype associations by manual GWAS curation
Measurement: genetic association by data aggregation from genome-wide association and other genetic association studies

Genes (27):
GPC6, NKAIN2, MDGA2, PDE4D, PTN, FLJ45872, NXPH1, TMPRSS9, GRIN2B, SGCA, PRICKLE2, STX8, CACNB4, RFX8, IFIH1, AATF, SNTG1, DSP, PCMTD1, PXDNL, CNBD1, TRIM67, DAB1, ADAM18, CSMD1,
CASS4, TCF4

Gene list: keratoconus
A corneal disease characterized by structural changes within the cornea causing it to thin and change, leading to a protruding conical shape. (Human Disease Ontology, DOID_10126)
Link: http://jjwanglab.org/gwasdb/gwasdb2/gwasdb2/go_trait/HP:0000563
